# Ifosfamide Metabolism Pathway

Organism: Rattus norvegicus
Source: PathWhiz, Enrichment Map gene sets
Note: members projected from human orthologs

Genes (6):
Aldh1a1, Aldh3a1, Cyp2a3, Cyp2b2, Cyp2c11, Cyp3a73

Identifier: PW000581
